ubiquitin-like protein ligase binding
Caenorhabditis elegans, Gene Ontology annotations

Binding to a ubiquitin-like protein ligase, such as ubiquitin-ligase.

Identifier: GO:0044389
Synonyms: E3 protein ligase binding; small conjugating protein ligase binding
Parent terms: is a enzyme binding
Child terms with annotated genes: ubiquitin protein ligase binding (31)
Aspect: molecular function
Evidence codes: IBA biological aspect of ancestor

Genes annotated directly (2):
- smo-1 (Small ubiquitin-related modifier): enables, IBA
- ufbp-1 (DDRGK domain-containing protein 1): enables, IBA

Further genes annotated to more specific terms (31):
- bath-40 (BTB and MATH domain-containing protein 40)
- bath-41 (BTB and MATH domain-containing protein 41)
- bath-42 (BTB and MATH domain-containing protein 42)
- bath-44 (BTB domain-containing protein)
- cul-1 (Cullin-1)
- cul-2 (Cullin-2)
- cul-3 (Cullin family profile domain-containing protein;Cullin neddylation domain-containing protein;Cullin-3)
- cul-4 (Cullin-4)
- cul-5 (Cullin-5)
- cul-6 (Cullin-6)
- cyb-1 (G2/mitotic-specific cyclin-B1)
- daf-16 (Forkhead box protein O)
- dlk-1 (Mitogen-activated protein kinase kinase kinase dlk-1)
- erl-1 (Erlin)
- ify-1 (Securin-like protein)
- jamp-1 (JNK1/MAPK8-associated membrane protein homolog)
- let-70 (Ubiquitin-conjugating enzyme E2 2)
- lgg-1 (Protein lgg-1)
- lgg-2 (Protein lgg;Protein lgg-2)
- mel-26 (Protein maternal effect lethal 26;Protein roadkill)
- par-1 (Serine/threonine-protein kinase par-1)
- ppm-2 (putative protein phosphatase 2C T23F11.1)
- pry-1 (Axin-like protein pry-1)
- rpt-2 (putative 26S proteasome regulatory subunit 4)
- sop-2 (Polycomb protein sop-2;SAM domain-containing protein)
- spop-1 (Speckle-type POZ protein homolog)
- ubc-1 (Ubiquitin-conjugating enzyme E2 1)
- ubc-18 (Ubiquitin-conjugating enzyme E2 ubc-18)
- ufd-2 (Ubiquitin conjugation factor E4 ufd-2)
- unc-45 (UNC-45/Cro1/She4 central domain-containing protein)
- ZC247.1 (63 kDa sperm flagellar membrane protein)
